regulation of mitotic metaphase/anaphase transition (GO:0030071)
Caenorhabditis elegans, WormEnrichr library Coexpression Predicted GO Biological Process 2018

Set type: genes predicted for the term from their co-expression with genes already linked to it

Genes (16):
cdk-1, wee-1.3, plk-1, rpa-2, lin-54, air-1, ari-1.4, rad-51, act-2, rfc-3, dscc-1, pig-1, drsh-1, pcn-1, mei-1, zen-4
